GO term: positive regulation of integrin-mediated signaling pathway
Species: Gallus gallus
Database: Gene Ontology annotations
Description: Any process that activates or increases the frequency, rate or extent of integrin-mediated signaling pathway.
Identifier: GO:2001046
Synonyms: positive regulation of integrin-mediated signalling pathway
Parent terms: is a positive regulation of signal transduction; is a regulation of integrin-mediated signaling pathway
Regulates: positively regulates integrin-mediated signaling pathway
Aspect: biological process
Evidence codes: IBA biological aspect of ancestor; IEA electronic annotation

Genes annotated directly (1):
- CD63 (CD63 molecule): involved in, IEA

Genes annotated directly: involved in, IBA (6):
- A0A8V0YKL7
- LIMS2 (LIM zinc finger domain containing 2)
- EMP2 (epithelial membrane protein 2)
- A0A8V0ZTF3
- A0A1L1RJB9
- LIMS1 (LIM zinc finger domain containing 1)
